Gene list: A204 SOFT TISSUE
Species: Homo sapiens
Database: Enrichr library Cancer Cell Line Encyclopedia
Set type: genes highly expressed in a cancer cell line relative to other lines
Resource: https://portals.broadinstitute.org/ccle/home

Genes (205):
ADHFE1, AKAP6, ALDH8A1, AMMECR1, ANGPTL1, ANKRD45, APOBEC3F, ARHGAP28, ARL9, ARMH4, ART4, B3GNT7, BAALC, BAALC-AS2, BEAN1, BEGAIN, BMERB1, BMP6, BTD, C14orf39, CA11, CA14, CACNA1A, CADM2, CASTOR1,
CBLN2, CCKBR, CD207, CDH19, CDH8, CFAP95, CHST6, CLDN20, CLVS2, COL11A1, COL26A1, COL2A1, COL9A1, CP, CRH, CRHBP, CUBN, CYP11A1, CYP27A1, CYP27C1, DCDC1, DGKB, DHH, DIRAS2, DIRAS3,
DLGAP1, DLK1, DMRT3, DNAH12, DNAJC5B, DNM3OS, EDN3, ELMOD1, ENKUR, ERG, EXTL1, FAM107A, FAM43B, FARS2, FBXO27, FGFBP2, FGFBP3, FIBIN, FLRT1, FLT3LG, FNDC3A, GABRA5, GABRD, GCNT4, GNG2,
GPR135, GPR3, GRIA2, GRIK1, GRP, GSC, HAAO, HCAR1, HGF, HHLA2, HOXC8, HPD, HSPA6, IFT57, IL12A, IL1R1, IL1RAPL1, IL36R, IQSEC2, ITGA10, ITIH5, JAM2, KAZALD1, KCND1, KCNIP1,
KRR1, LAMA2, LINC00158, LINC00189, LINC00305, LOC100287558, LOC100505676, LOC100507106, LOC201477, LOC339535, LOC339975, LOC643783, LOC643923, LOC84989, LOXL3, LURAP1, M1AP, MAGI2, MALSU1, MAMSTR, MCHR1, MEOX1, MEOX2, MGP, MMP16,
MMP17, MMUT, MPPED2, MRPL39, MYH15, NAA30, NCAM2, NEBL, NKAIN2, NKAIN3, NOTCH4, NOX3, NPAS3, NPFF, NREP, NUMB, OLFML2B, OTP, PAPPA, PARP3, PART1, PCDH10, PCDHGA11, PCK1, PCSK1,
PDE4D, PDGFRA, PDGFRL, PEG3, PEG3-AS1, PENK, PLCD1, PLCD4, PLPPR3, PRKG1, PRND, PROC, PRRX1, PTCHD4, RAPGEF2, RPL10, RSPH9, RSPO2, RSU1, RTL9, RYR3, S100A1, S1PR5, SCARA5, SCARB1,
SCRG1, SERHL2, SLC24A4, SLC25A17, SLC25A22, SLC35F4, SLC45A1, SLC66A1LP, SORBS2, SOX5, SOX6, SOX9-AS1, SPTSSA, ST8SIA4, SUSD5, TBX2, TFB1M, TIAM2, TLR3, TMEM220, TPTE2P6, TRDN, TRPM3, TUBB1, UNC5C,
VXN, WWP2, ZIM2, ZMYND10, ZNF425
